Medullary Thick Ascending Limb Cell (id:403)
Homo sapiens, Enrichr library HuBMAP ASCT plus B augmented w RNAseq Coexpression

Set type: marker genes of a cell type
Resource: https://hubmapconsortium.github.io/ccf-asct-reporter/

Genes (104):
SLC22A24, AGXT2, CA10, SLC17A1, NRXN1, SCGN, PLCXD3, HPN, TSPAN7, F11, SLC6A13, SOWAHA, SERPINA4, ATP2B2, CYP4A11, KCNJ10, USH1C, CASR, PPARGC1A, UNC5D, NPHS2, RAP1GAP, TOX3, PCK1, NAT8,
AQP4, ABAT, NR1H4, DAO, KALRN, SLC6A19, KCNIP1, ASXL3, GATM, PKHD1, KCNJ16, RAB3C, ADCY5, TMEM174, SLC22A8, SLC22A7, TTR, ST8SIA3, AFM, UPP2, ADAMTSL2, CACNA1D, PHYHIPL, SLC12A1, CNTN4,
MAOB, SLC28A1, AGT, GRM8, TRPM3, TRPC7, PAH, CHRNA4, SYT9, SYT13, PCP4, CHDH, DDC, GC, OGDHL, LPA, SORBS1, SLC22A12, HAO2, MCF2L, RGN, CHGA, SLC17A4, PRODH2, SLC2A2,
SLC5A9, ABCC8, DSCAML1, PAK5, MAPK4, PTPRT, CELF3, NOL4, PLPPR1, LRP2, GJB1, ALB, ALDOB, KIF12, ADGRA1, SLC6A1, PROX1, SGK2, TTBK1, ESRRG, CADPS, UMOD, DPYS, RIMBP2, HABP2,
FREM1, SLC22A6, UGT2A3, A1CF
